# TP53 (tumor protein p53) (part 6 of 11)

Organism: Homo sapiens
Source: GTRD 20.06
Method: at least one ChIP-seq meta-cluster of the factor in the promoter, -1000 to +100 bp from the transcription start site

Bound genes, continued:
LINC00629, SERPINA5, EPS8L2, PIK3CDP1, OSTF1, LIMD2, ALMS1, WDR87, ENPP1, ZNF236-DT, MRPL2, ARL14EPP1, ENSG00000176912, ENSG00000243609, SLC6A20, FADS1, B3GALNT2, CCDC87, SMARCD1, LINC00454, SIGLEC9, RNU6-306P, SLC38A4, KLF7, HLA-A,
ENSG00000269181, C19orf12, TMA7B, E2F1, MYLIP, TRIM6-TRIM34, LOC124900439, PLD6, AC140725.1, NUDT21, LOC730098, SPRYD7, RN7SKP210, ENSG00000274500, TNNC2, UBE2F-SCLY, ENSG00000184012, RN7SL574P, AC139718.2, AL034550.1, PTOV1, ENSG00000279286, LOC105375743, LOC388282, ITM2C,
ABHD12, UTP15, CROT, GPR63, BMF, AC024909.1, IFT22, AC009118.3, MITD1, RAVER2, ENSG00000272410, ENSG00000250938, PEBP4, NEK5, RIBC1, NKAIN3, ENSG00000240063, MAP4K3, CPVL, ENSG00000265818, ENSG00000265179, OR9Q1, MTERF1, XKR4-AS1, RN7SL228P,
SMG7, TMEM80, ENSG00000228360, PP12613, PMS2CL, CEP131, ACTR3C, ARMC9, DENND3-AS1, TRUB2, EPDR1, AL358781.1, FHL2, SLC33A2, SMAD7, MT-ATP6, NME3, ZNF274, GPATCH8, BRICD5, ENSG00000267321, AQP4-AS1, LINC00662, HSPBAP1, IQGAP2,
NFKBIB, MIR451B, CALCOCO1, DHX15, ENSG00000279235, MTATP6P14, ADO, ELK3, AC091588.2, POU5F1B, AC018511.1, AC107375.1, LCE3D, PLA2G4F, SLC3A1, ENSG00000274116, ENSG00000217576, B3GNT4, H4C11, ENSG00000270781, CXCL1, BASP1, PLCD1, PTPN23, AC011481.1,
TSNAXIP1, ENSG00000242073, MYG1, ARL13B, ENSG00000215158, PPP1CC, ENSG00000270804, MIR4660, DHX33, AC100778.2, SRP68, ENSG00000256825, MTHFSD, CPTP, ENSG00000232983, BTN3A1, TEX9, FCRL1, GPR157, GTF2A2, NUDT17, ENSG00000241462, AL590787.1, RPL30P9, ENSG00000255663,
SURF2, GHRHR, AP1M1, RAP2B, ENSG00000268889, LYPLAL1-DT, KMT2D, ENSG00000260342, CHMP7, ENSG00000174912, MIR6790, CALM2, LINC01962, ZDHHC1, LYPLAL1, AC067817.2, RAB33B, C1orf50, ATF5, THAP7-AS1, ENSG00000283138, ENSG00000230284, WT1-AS, CABP5, SPRING1,
POLH, ADM, LOC102724877, PAWRP1, CMPK2, MRPL46, MIR4742, ZNF563, PSKH1, AC093227.1, AKAP17A, IFT25, BECN1, ENSG00000277602, AC012368.1, ENSG00000270690, PSME1, ARID4A, USP2, EPM2AIP1, SIRPG-AS1, RPL10P7, ENAM, DELE1, THBS1,
MIR4674, MIR5702, SLC41A3, ENSG00000230182, RBL2, RALGAPA1, ENSG00000239569, AC083841.2, ENSG00000235636, MIR5091, ENSG00000262539, SKA1, RTP3, GBF1, TMEM26, LEPROTL1, DMAC2L, IFNLR1, CCDC86P2, SLC9A8, LINC02851, LINC02908, OTUD7B, LINC02953, MC5R,
ALAD, DOP1A, GUCY1B2, CCNY, ABRAXAS1P1, LINC01605, TRPM3, DIAPH3, ENSG00000241721, ENSG00000218483, EWSAT1, COL5A1, CCZ1P1, ELMOD2, RAB20, AC004053.1, ENSG00000242573, RPS2P34, RPL21P109, CIAO3, NLRP3, ATF2, HPCA, OR2AG2, RNU6-1010P,
DEF8, ENSG00000267797, LOC105370103, PPEF2, E2F6, DCDC2, YPEL5, LINC02609, WDR25, COPS6, ENSG00000235617, ZRANB2, AL035420.2, RIOK3P1, MPPE1, TMBIM1, MYSM1, AC011483.1, AL133163.2, ID2-AS1, VPS53, AC009269.3, UFC1, LINC00327, HECW1,
ENSG00000237753, LOC101929609, AC112721.1, ENSG00000278893, SNORD115-32, CRLS1, ENSG00000259685, OSBPL8, DOCK3, ANKRD29, FOLR1, TRIM54, ENSG00000256742, USP7, F2R, GBX1, ENSG00000237265, NOS1AP, ENSG00000218226, LYVE1, LAMTOR4, B3GNT8, GPR148, MAST2, CENPQ,
CASP8AP2, ITGA10, PRKG2-AS1, MIR3622B, ENSG00000258179, ENSG00000225138, LOC100419046, ZNF10, RNU4ATAC7P, LOC100421465, SRPX2, AC009093.6, EIF3EP1, OPRK1, LY6G6C, FAM240C, ENSG00000254765, MARCHF6, EFHD1, RBP1, ENSG00000249209, FERMT2, ENSG00000263748, MIR541, RPL32P4,
LOC105376429, ENSG00000235035, GOT1L1, TICAM1, PI4KA, COG4, C20orf204, SNORA75, TRD-AS1, AC017071.1, NOC4L, SMPD3, SLCO4A1-AS1, MGST2, PP2D1, PIGY, NECAB2, AC055811.3, ENSG00000230212, RARRES1, USP1, PIK3C3, CDON, AC243960.1, DEPDC5,
RNU7-24P, PHF11, GCH1, VGF, TTYH3, TMPRSS5, NCOA7, RPL35P6, RASA4, ATP6V0C, ENSG00000279233, PLS1, ZDHHC14, ENSG00000224027, ENSG00000280054, NUP62, AC094104.2, ZNF782, LINC02243, ZNF503-AS1, AC025176.1, AC020661.4, LINC02482, ISL1-DT, MIR6752,
ENSG00000253535, MIR5700, RPL10AP2, ENSG00000225650, DAO, MIR3127, ETAA1, RNU1-132P, RPS15A, IFI44L, AC091588.1, ENSG00000230910, ENSG00000227907, IGFALS, MRPL33, AC002101.1, TIMM8A, AC004975.2, AL449266.1, ENSG00000279881, GTF2H1, SLC40A1, TRPM8, FAM3C, ZNF267,
ANP32A, AP001619.1, KLHL25P1, SLC8A2, KIFC3, MIR5194, AL512506.1, JTB-DT, ENSG00000203804, C1orf56, GGCX, KLHL4, ENSG00000226592, RRM2, TSFM, OSBP2, RBM14-RBM4, TMEM130, SERPINB11, CD37, ZNF134, AKT1, RNF141, KPNB1-DT, AL109930.1,
TSHR, TMEM200C, NME1, PAIP1P1, ATIC, SKP1P4, ACSF3, AC026333.3, SMOC2, CST7, KGD4, AC105429.1, FAM86MP, APBB2, ENSG00000256827, ENSG00000176043, GTF2A1, ENSG00000272438, KLHDC4, ENSG00000227406, WDR11-DT, FCHO2, AL391095.2, SLC33A1, IRF2BP1,
MIR7-3HG, MEIS1-AS2, RNF169, HIGD1A, ANGPTL6, SUPT6H, STX16, GATM, ENSG00000252204, ENSG00000273018, LOC102723536, SLC46A3, RANBP1, CRMP1, RNU2-6P, LINC02950, ENSG00000218732, PKN3, AC092720.1, AL138831.2, RAB40B, FCHSD1, ZNF850, ENSG00000283663, RNU6-43P,
NUAK2, MEIOC, IDO2, ENSG00000256378, ENSG00000259664, RPL21P95, ENSG00000227436, ENSG00000270136, CDPF1, LOC101928446, KBTBD8, RABL2A, MTHFR, ENSG00000273299, RN7SL648P, AC010634.1, ENO3, IGFBP7, ZNF182, INSIG1-DT, ENSG00000232925, IMPDH2, SLC35G2, ZNF490, AC026458.2,
RABL2B, ADPRS, LINC01679, PHAF1, NDUFB10, MSC, IGFLR1, PHF1, RNU6-1257P, CHMP6, BRD9, CDC23, EZH2, DRC11L, DIS3L, AC103724.3, LY75-CD302, KTN1-AS1, RNU6-560P, LINC02944, ENSG00000213184, GPR143, ECE1, ENSG00000223349, CTPS2,
ENSG00000281873, AP001469.2, KIAA0087, DEPDC1, BNC2, PITPNM3, LGALS3BP, ENSG00000271698, HERC5, ENSG00000257129, LOC100422548, ENSG00000279259, EZR-AS1, LOC105372441, SLC9C2, ENSG00000229947, ZNF702P, RPL7AP82, RPRM, SH2B2, ACOT6, M1AP, RPL36AP46, NR1D2, E2F7,
BAG1, LCE6A, GAS1, C9, NTN1, ARL3, ENSG00000225026, GORASP1, AC011473.2, ENSG00000237955, SMU1, FUT1, CCHCR1, ZNF337, TIFAB, PRPF3, LINC00885, CRPP1, WDR76, ENSG00000229173, P2RX2, CCDC51, SRXN1, AP1G1, COX6B1,
LOC124904695, EVA1B, SNORA22, FBLN1, AL592430.1, PDE6B, CD8A, AC093512.1, ENSG00000226133, GORAB, MRPL17, MIR133A1HG, PAX8-AS1, GSEC, ENSG00000278842, ENSG00000228957, RNA5SP96, ZNF461, GPATCH11, ENSG00000258624, MIR941-3, RFX7, ENSG00000234767, RPS19BP1, PAX9,
ENSG00000269590, STUB1-DT, AL158071.4, AC079313.2, TRMT6, DERA, HNRNPUL2-BSCL2, MCM8-AS1, AL732437.1, SERPINA9, AC127522.1, RPL12, VPS33B-DT, SCD, SPRR2C, AL031008.1, AP001922.6, OR52P2P, LYLDT1, SNORD31B, EFL1, TPM4, ALDH3B2, NPPC, ENSG00000237978,
ENSG00000218363, MIR433, KANK1-AS1, EYA2-AS1, MYRIP, NDP, CTDP1, LINC02833, AMOTL1, CASP1, PROSER2-AS1, LOC124903592, MLF1-DT, PBX1, PLXNB3, INHBA, ENSG00000234476, SLC25A30, CD86, ENSG00000257720, LNCSRLR, LAMA5, ABCB8, FAN1, B3GLCT,
ENSG00000214145, RNU6-810P, ENSG00000279166, RNA5SP321, NUMA1-AS1, EPHB1, AZI2, RPS12P13, CDH8, NT5C2, TSPAN33, RPS3, ENSG00000255330, XPA, RPL17P52, AC019254.1, ENSG00000275198, ISCU, CCDC92B, ENSG00000230980, LOC105371143, AL133343.1, MARCHF10-DT, HDC, OR13F1,
GTF2IRD1, YY1AP1, BTG3-AS1, ENSG00000248139, GNA15, POLR2D, UBD, GABPA, DACT3-AS1, RBBP8, AC051619.7, LOC124900399, IFIT5, ZNF398, ENSG00000255361, NUB1, AL031768.1, HECTD2, MGAT4D, ENSG00000242531, CBY3, RN7SL168P, LOC124903523, ENSG00000249262, ENSG00000251537,
ENSG00000225328, ZNF320, FCRL3, AC004528.1, CRISPLD1, TPH1, CXCR1, SUGT1P1, PDC-AS1, AC108747.1, NAA10, RBM48, PNCK, SAP130, ALDOC, ENSG00000223470, RPS20P9, DRAM2, SRP68P1, TXNDC16, POMGNT1, ZNF468, TBC1D17, OR6Q1, TGILR,
PARD6A, RWDD4, UTP14C, LOC124900435, AL137224.1, PAQR9-AS1, RPL26P8, SNX13, CC2D2B, MCOLN1, SOX5, RASA2, TAF4B, EVL, ENSG00000226608, YEATS4, PMM1, ENSG00000273796, ZNF560, TLN2, ASS1P11, AL807752.3, YIPF3, UBXN10, CCDC166,
OVOL1, NRP2, ENSG00000248755, EMILIN1, AC004471.1, PKD1-AS1, NCOA2, CD44, DEFB115, RAN, TRAJ31, RNA5SP402, VWA5A, BPIFA1, AP001062.2, PPEF1, MMP20-AS1, RN7SL521P, ENSG00000258620, LINC02118, SEMA6B, ZNF570, RPA3, LINC00706, ENSG00000184068,
ENSG00000224097, AC011990.1, LRRC75B, IGSF22, RN7SL808P, ENSG00000275234, ENSG00000166693, KLHL24, TMEM258, ENSG00000139323, DGUOK-AS1, RPL39L, GLP2R, LINC01012, OR6B3, MPC2, SURF6, AC103925.1, TMEM208, TRPC6P1, RCN1, ENSG00000239435, MUC1, CYP4F8, RN7SL856P,
AC012181.1, OR10C1, FXR1, SPRR2A, TP73-AS2, LINC01089, RNF14P4, PPP1R26-AS1, ENSG00000241859, SENP3, DNAJC5, AC005520.5, FAM187A, FAM228B, PEBP1, MIS12, NEK10, HAPSTR1, ENSG00000217027, ENPP7, TAS2R39, NBPF14, NRG4, MIR6782, ENSG00000279198,
AC004946.2, MC1R, AC104623.1, MSANTD4, ENSG00000248229, PLXNB1, KRTAP2-3, YWHAH, OR2AF1P, ATP8A1, ENSG00000277583, RFC5, XPOTP1, GJC2, UBE2L5, MKLN1, ENSG00000275163, ENSG00000260443, RPAP2, MSH5-SAPCD1, RHBDL3, GANC, CCDC169-SOHLH2, ATP2B4, MIR378D2HG,
IGHV1-24, MAT1A, HOXA10-HOXA9, NFE2, CDKL2, ENSG00000230882, ENSG00000253832, PCM1, AC091885.2, MPG, RNU6-1177P, LRGUK, ENSG00000255146, ENSG00000236269, AL121760.1, PIMREG, P2RX1, MT1F, ENSG00000244753, LRRFIP1, RTN4IP1, MRPL50P1, GMPSP1, ENSG00000271253, ENSG00000236060,
ARMC6, RAD54L, RNU6-1309P, IL38, LOC124904613, DNASE1L1, PLPPR1, AL033381.2, SRP9, HES2, ALKBH1, CNOT3, HS3ST5, ENSG00000256594, DEPDC7, ENSG00000249249, RCC1, C4orf17, CADM1, E2F2, LINC00283, LRP11, AC011998.3, C1GALT1C1L, MIR6771,
RAD21-AS1, CUL3, LRR1, SELENOK, PLCD4, PIGT, AL139161.1, TRIM32, IGF2BP3, TBCD, OR4S1, MGAT5, EIPR1, ANKRD37, SERPINB2, NSMF, OPA1, SMKR1, ENSG00000216439, CCNH, AC126118.1, LYSMD4, RNVU1-21, MIR941-1, LENG1,
CCDC171, DDX11L10, KY, AC026803.1, RNF14, VAMP7, RPL26P35, ENSG00000259669, AKAP7, TRAV8-6, AC011518.1, LRRC37A11P, ZRANB3, GLCE, GMPR2, TTF1, AP001341.1, ENSG00000223746, AC009063.3, RNU6-1291P, F2RL1, OSBPL7, HBS1L, ZMYM5, SLC37A2,
INTU, ENSG00000224220, NLE1, LINC02055, LINC01239, IL9RP5, GP5, ENSG00000250244, ENSG00000258017, PDYN-AS1, ERG, ENSG00000280155, CCNB3, ENSG00000271943, ENSG00000253395, LINC00112, AIP, LOC100505774, UPF1, NCBP2, CUL9, CYP4B1, MIR3177, ZBTB17, MIR4508,
MIR3661, RPL31P49, PLP2, UXS1, AC097724.1, EOMES, RPL14P1, DOCK10, RPH3AL-AS1, SLC2A9, ENSG00000283554, HES5, PNISR, CDK1, IFITM3P2, PLCG1, TRAV13-2, ANKRD63, AK2P1, ENSG00000272693, PTGS1, DTNA-AS1, ENSG00000283266, TRBV7-6, SIRT1,
MYCN, ERO1B, DNAJA2-DT, IFT80, PRRG4, TMEM164, MBOAT2, UGT1A6, ENSG00000233858, AP001107.4, ENSG00000265574, KLHL7, ARIH1, WDSUB1, ENSG00000229106, ANAPC2, CSAG1, LOC124900398, ENSG00000255933, ZFHX3-AS1, AC104695.4, AC034102.6, LNPEP, ARHGEF16, MICU3,
AL160313.1, ENSG00000234695, SLC26A4, ENSG00000261471, PCSK6, ATP13A3, SCGB1C1, RN7SKP68, RN7SL472P, AP001628.2, ENSG00000273345, AC023034.2, GNG5B, RLN1, CA4, ENSG00000261522, RB1, ADAMTSL2, MTMR4, AC008875.1, GCATP1, AC005486.1, TRBJ2-3, ENSG00000234567, RNF207,
KLF13, AL353658.2, LOC284788, ENSG00000177822, TULP2, EPB41L4B, SLA, CCDC144CP, ENSG00000259784, PSMD5, DDAH1, FBXL13, AIFM1, AL671710.1, ENSG00000254283, ENSG00000264860, RN7SL14P, DCP1B, TRBV12-2, H4C13, PIP5KL1, C9orf57, TP53INP2, DIXDC1, ENSG00000237054,
AP001033.2, PATL1, MTCH1, ENSG00000257885, TTC39B, KLHL36, ADAMTS5, ENSG00000282278, ENSG00000241478, CRLF1, PEX13, AC083880.1, CAGE1, IL31RA, SLC9A7, UBE2Z, ENSG00000235786, CWF19L1, AC090125.1, ZFYVE27, RLIG1, LOXL3, APAF1, UBL7, RPS6KA4,
AL133247.1, ENSG00000250038, KRTAP4-9, LARP4B, AC098850.2, POLR2J3-UPK3BL2, RNU6-430P, ENSG00000213197, ENSG00000236349, ENSG00000213170, SMC2, ENSG00000253650, BTK, AHSG, TMEM163, HCST, H2BP5, SDHC, RNU1-52P, PRAME-AS, ENSG00000279262, SUN3, LINC00561, ENSG00000230037, COL14A1,
ALDH1B1, Z85994.1, LINC02762, NALF1, ITPR3, LOC105372321, AC011601.1, SPECC1, PDCD6, RPS4XP12, ENSG00000235669, ENSG00000242687, NDUFAF2, SLU7, LTB4R, ENSG00000231534, RNU6-389P, AGBL4-AS1, ENSG00000254762, SCAF4, SYT4, MYL5, DKK3, PABIR1, SELENOP,
CNTN1, TXNRD1-AS1, AMANZI, FBP2, SNORD114-28, ATXN1L, ENSG00000234535, OR6K2, EYA1, UQCRH, MIR1238, LOC105372430, TMED4, HEATR1, LINC01637, TNFRSF11A, ENSG00000241397, AC009163.6, TRIM28, LRRC42, EDC3, MIR4749, MRGPRF-AS1, STARD10, SH2D1B,
ENSG00000185168, ABCC9, UPK3B, AC008764.3, NAT14, MACC1, AP006621.2, ATP1B1, PXN-AS1, DPY19L2P3, TLCD3A, COX15, HOXB8, ENSG00000255639, FENDRR, ENSG00000260281, ENSG00000276141, ENSG00000257327, AL451137.2, SKOR1-AS1, NQO1-AS1, ENSG00000227233, TIAM2, ZP1, VPS52,
INTS8, AC073288.2, ENSG00000280734, SHISA8, LMBR1L, ACAD10, ETFRF1, ENSG00000266256, AASDHPPT, WDR86, TWSG1, ENSG00000241913, IPO8P1, OR6D1P, MED6, AC114271.1, GPIHBP1, MYL6B, UBE2I, AC097658.2, DLL3, BOC, ENSG00000280671, AC005786.2, MAMLD1,
SLC38A8, HFE, AL136985.2, RSPH3, POLQ, ENSG00000280010, CATSPER2P1, BEND6, MEA1, ENSG00000234937, HOXA10, PLEKHM1P1, LRRC37A5P, MTND5P24, ENSG00000255045, AK3P3, TRAJ43, BNIP3P25, ENSG00000265798, MYOCD, ENSG00000260803, EIF2B1, AC010261.1, BCL2L11, ENSG00000279699,
PCED1A, AC012150.1, ILF3-DT, FTL, MEN1, RAET1K, LINC02106, WBP1LP1, SAMSN1-AS1, CRADD, ENSG00000271558, NMNAT1, NR3C1, GAR1-DT, ENSG00000239280, TRIM65, BORCS8, WTAPP1, MVB12A, RIMKLA, LINC02288, FNDC11, GRHL2, CYCSP53, ANKRD7,
GUCY2GP, GPR132, GSN, MIR148A, FGF22, RNA5SP353, PGCKA1, FAM91A1, MYL12B, TRAV26-1, METAP1D, ENSG00000274547, TMEM225B, AC005180.2, PFN2, UBE2W, LOC124904522, ENSG00000256632, ACAD8, SNORA21B, SLC16A2, MMGT1, AP003355.2, TFIP11, SLC37A3,
LINC01550, ANTXR1, ENSG00000270607, OR2T11, NUP85, NKRF, ENSG00000204060, AC010536.3, PTRH1, AL356019.1, ENSG00000234645, AP000879.2, EIF2AK2, ENSG00000214433, FABP5, PFDN1P2, POLR2J, HOXC13, TTPAL, SNTA1, RAB35-AS1, MAGI2, HSPA6, MIR4686, ZNF333,
OR2J3, IL32, BAHCC1, RBMXL3, RNU4-38P, MIR4431, AC108488.1, THAP8, LOC124903256, MIR339, RAB11FIP5, AC024587.2, APOL1, SAXO1, TNFRSF6B, CCDC124, SLC6A13, ENSG00000236643, CEP290, MEPE, MTA2, OLFM2, FAT4, RNF213, PAM16,
MIR6746, IL12B, ENSG00000240246, YARS2, INTS7, TMOD2, LOC105371335, CLMN, INO80E, SNORD18B, PLXNA4, ENSG00000266473, TMEM243, GUSBP11, TRIM46, SGSM2, ENSG00000241114, ENSG00000274086, B2M, ZNF804B, RPS26P27, AL031775.2, MIR4444-2, LINC00680, AC022034.4,
ENSG00000279209, SOD1, POLL, ENSG00000279725, EPS15L1, LINC01206, OR10S1, CHILL1, SLC35D2, LURAP1L-AS1, HTT-AS, ADAM15, ITGBL1, SETMAR, ENSG00000266086, FZD1, CT83, AC010776.3, PRELID3B, RAC2, CD247, OR2AQ1P, ENSG00000254441, RN7SL63P, LIN28B-AS1,
TNFRSF18, RNA5SP144, IL22RA2, PIGK, CRLF3, ENSG00000236869, RNU6-263P, ENSG00000279642, C1QTNF1-AS1, MIR34AHG, ENSG00000254974, NXF5, SUB1, AC073314.1, VIRMA, MRPL38, TUBB, ENSG00000232668, LOC124902815, RN7SL318P, PAPLN, AC009110.1, C16orf89, ENSG00000224172, ENSG00000235911,
ENSG00000167459, HLA-E, ME2, AK8, FARP1, MIR153-1, GINS2, HSPB3, ATP6V0E1, LINC01722, AC087257.1, ENSG00000237525, PRIM1, ENSG00000258689, FARS2-AS1, CYB5A, JAM2, MED29, ZDHHC16, ENSG00000260924, MYO1D, AC007881.3, AP001189.4, ENSG00000279421, TNNI1,
PRELID3BP5, GAPLINC, ENSG00000254273, ST6GAL1, PHLDB1, HAS2-AS1, MAF, RRN3, THY1, IFI30, AL035658.1, RNU5E-4P, KCNQ5, LRRC32, LINC00639, ARK2C, RPL36AP35, RNU6-221P, SLC4A1AP, SLC7A6, RNASE3, SVIL-AS1, RPS29P20, RPL7AP74, FRMD6-AS1,
LINC02965, ENSG00000257126, OR56A1, PRELID1, ENSG00000281348, LINC01944, FOXN2, ENSG00000178882, AC126121.2, FCAR, LOC105376654, ENSG00000257883, IFT172, ENSG00000233419, CPEB2, AP000553.2, FBXL14, SEPTIN4-AS1, NDFIP1, PTOV1-AS1, IFT56, AC074011.1, USP47, TMEM184A, SQOR,
SCARNA7, CNOT7, MFAP2, ENSG00000260776, MRPS31P5, TEX56P, RASGEF1B, KCTD1, ENSG00000262660, FAM117A, SLC35F1, SNCAIP, AL133551.1, ICMT, SPTLC1, NR3C1P1, VPS26B, FARP2, AC023632.6, GRHPR, SPMIP8, AC025162.2, ENSG00000248867, PARP3, ENSG00000213018,
ENSG00000275929, YTHDC1, RXYLT1, XBP1, MTHFD1LP1, RPL9P18, TRAPPC2, ENSG00000271022, TRBV8-1, LGI4, LINC02323, ENSG00000256514, CATSPERZ, USH2A, XPR1, EXOSC1, ENSG00000230992, ENSG00000254774, ARL5A, GTF2H5, ENSG00000270069, EFCAB6-DT, MTX2, C5orf47, SLURP1,
FSCN2, ENSG00000223791, MCTP2, CHEK2P2, IGF2BP1, MIR4287, FCGRT, RNU6-456P, KLRK1-AS1, ENSG00000279114, LOC101928844, CDYL-AS1, ENSG00000241255, ENSG00000233509, AL451049.1, LINC02285, ENSG00000258691, UPF3B, TXNL4A, ENSG00000216624, CREBZF, AC040977.1, TSPAN15, NUP210P1, ENSG00000236792,
HCCS-DT, SUMF2, ENSG00000223419, RASSF6, C4orf33, GOT1, MIR138-2, FAM135A-AS1, ENSG00000253269, AL360182.2, LOC101927702, AC097532.2, ZNF516-DT, SNORD38A, ENSG00000283411, DRAM1, ABCG5, ARL2BP, ZBTB43, GSPT2, SNORD59A, ENSG00000257319, POLR3A, PSMD10P3, COPS7A,
ENSG00000262097, AC113607.1, ARID4B, RPL35AP17, SHANK1, ALAS1, ENSG00000248209, ZMYM4, ENSG00000222974, SRRD, ENSG00000258568, ZNF471, AC009804.2, SH2D6, STXBP1, LOC101060199, ENSG00000213650, RIPK2, LYPD1, COX6C, FXYD5, MADCAM1, IRF2-DT, LINC02011, AL121985.1,
ENSG00000272917, CHURC1-FNTB, CACNA2D3, ENSG00000236347, RPL17, GYS1, ENSG00000249057, SRP54, MIR575, ENSG00000278734, AC015688.6, AC243967.3, CCDC88C-DT, DNAAF5, ENSG00000228393, TRPC6, AGL, ALDH3A2, ENSG00000254906, GSTP1, MALL, SBNO2, RMRP, ACTB, DDX60,
MIR145, PEDS1-UBE2V1, NDUFV2, CNTNAP5-DT, MIR3926-2, PRM1, NARS1P2, ZNF106, RPL36AP47, ABCC5-AS1, NKX3-1, ENSG00000254268, LTAP1, ATP5MJ, SAA2-SAA4, ANKRD13C-DT, RNU7-43P, CAPN13, PYCR1, MAFB, ENSG00000261725, STYXL2, HHAT, ETS2, RNU6-213P,
IGHD4-4, RPS7P1, CYB5B, ZFP36L2, KRT8P32, AL354836.1, ALKBH8, TPRG1L, ENSG00000228322, FBXO43, C6orf89, CRYZL2P-SEC16B, ENSG00000246889, RPS6P25, GOLGA7, RNFT1, TUBA1C, ENSG00000259703, MSR1, TMEM220-AS1, AL035415.1, ENSG00000239926, TANK, LINC00839, BSDC1,
MYRF, ADAMTSL1, NCOR1, COMMD10, AC080078.1, SPATS2L, MIR193A, DDR1, IGLV2-8, AL008635.1, ENSG00000270343, AFF1, ENSG00000254065, SPC25, LOC401703, HDGF, TIPE2, LINC00491, CATSPERB, DNAJB12, QRICH2, SELENOT, ENSG00000229647, NHERF1, MISP3,
SBDS, ZNF845, MSANTD2-AS1, FSTL3, SLC9C1, RPS6KB1, ENSG00000272384, ENSG00000248993, ENSG00000255899, ENSG00000237259, TTC31, ARHGAP15, ENSG00000250728, ENSG00000228283, ZFP30, MAN1C1, ENSG00000236911, FGF14, ENSG00000267179, AOAH, AVPR2, ENSG00000250114, DCAF4, RNU105C, SNORD115-35,
SLC39A4, AC011491.3, ZNF648, CD47, ENSG00000233352, GNG3, ODAD4, PER1, CFAP418, PEA15, MPPED2, RN7SKP141, ENSG00000255280, TRAV39, ENSG00000267110, HERPUD2, ARHGAP29, NME2, FAM111A, ZNF516, PPATP1, PCCA, CAMP, PALM2AKAP2, BARX2,
DISP3, ZBTB20-AS4, ANXA2R, RPL23A, ENSG00000275772, ENSG00000233613, CSDC2, ZNF460, KDM5D, ENSG00000235050, ENSG00000235382, AL022396.1, PRNP, ZNF564, SEPTIN1, ENSG00000258256, ENSG00000255136, AL353699.1, ENSG00000257582, ADAMTS6, ENSG00000204399, ZHX1, ENSG00000255585, ATF7-NPFF, ERBIN,
PRKAB1, RNA5SP35, APMAP, ZNF865, MAP10, FAAP20, LOC105374971, SNRPA1-DT, ENSG00000276087, NFYA, NCOA5, KPNA5, KLHDC7B-DT, ENSG00000279386, TKTL1, IRF7, ENSG00000213875, CCDC150, DNAJC27-AS1, POLR2K, PATL2, AP4B1-AS1, CCN3, CFAP210, CNP,
PPP2R3A, AC069234.3, COBL, ENSG00000255144, SEC14L6, DENND2A, MED17, LOC100421347, SCTR, NDST3, ENSG00000279431, ENSG00000103200, LRRIQ1, AP007216.1, ENSG00000283234, OGT, AP2M1, SLC5A5, ENSG00000259603, AC025165.5, ENSG00000267408, ZER1, AC010997.2, RUVBL2, MIA2,
KCNB2, ENO1, LINC00667, ANTKMT, AC025271.3, MIR7152, TLN2-AS2, ZEB2-AS1, EPC1, ENSG00000224067, LINC02571, RN7SL113P, ENSG00000262470, PCDH12, MDS2, CEACAM19, ENSG00000240875, ARMH1, ENSG00000227589, ZNF17, LINC03021, ZNF260, TMEM86A, ENSG00000229805, RBBP8NL,
ENSG00000267268, ENSG00000258202, HOXA7, LINC00379, MIR4536-1, ENSG00000271714, AC025437.5, ENSG00000258128, ARL6IP1, ERC1, MIR4769, ENSG00000279304, UBE2V1P4, ENSG00000274396, ENSG00000180019, ENSG00000234457, STK16, FLVCR1-DT, MIR659, GLI2, RBPMS, LOC124902803, AC021549.1, ASB18, TGFA,
MINDY4, AC092295.1, PACS1, FAM219A, VPS16, CFAP44, AP003068.1, VAC14, ENSG00000257225, CEP76, LOC613206, AL590867.1, ZMAT5, AL355803.1, AC010768.2, S100A16, KRR1, ENSG00000223896, AL138830.1, NEK2, NSG2, BPTF, GSKIP, PAK5, PKN2,
ENSG00000250362, GTF3A, PDE6A, ENSG00000272657, AC007383.3, CTRB1, ENSG00000248925, WASHC3, AC108449.3, ENSG00000267426, ENSG00000236894, KCNQ1OT1, ASL, ENSG00000244301, WASHC5-AS1, AC107074.1, ANKRD13A, SS18, MAN2A2, RBFOX2, GABRA6-AS1, A3GALT2, GLT8D1, ENSG00000251284, ENSG00000230731,
ENSG00000259164, RN7SKP89, RAB3C, AC019197.1, AC018766.1, TRAJ52, ENSG00000215483, SLC45A4-AS1, ENSG00000274342, GPR20, HPSE, GREB1L, ITGB1BP1, AL031710.2, AC138646.1, MAP1B, SPMAP2, TRBV23-1, ASPH, NRIP1, ENSG00000267490, ENSG00000255270, CBX5, DEFB135, CYP11A1,
LINC00528, RNU6-554P, ZNF22-AS1, VCPKMT, P2RX5-TAX1BP3, PIGV, ENSG00000253312, EPN3, SNORA80D, PSMB10, PTH2, ESAM-AS1, RNF212, TAF1A-AS1, ENSG00000231467, PDCD2, PTBP2, ENPP7P2, LINC01766, DENND6A, HPS4, FAM89A, C1orf35, ENSG00000271099, CLU,
TENT5A, GJA1, LOC105369885, AC026726.1, NECTIN1-AS1, MAD2L1, SNORD4A, KIF20B, FCRL3-AS1, SLC35B1, PAXBP1, ASCL4, RPL34-DT, CTDP1-DT, AC067930.3, MIR132, MIR4746, HS6ST1, ENSG00000281527, ARF4, RN7SL307P, ATXN8OS, ENSG00000266188, MTDHP1, MIPEP,
ENSG00000269307, AL160004.1, ENSG00000219039, RLN2, LDB1, MIR3158-2, AL078581.3, COPS3, CLNS1A, ENSG00000235988, DNAJC3-DT, ENSG00000272057, KDM4C, BTC, LOC101928965, LINC01518, CLK1, LGR4, PRKCZ-AS1, AC015908.4, ECE2, RNU1-108P, BCAR3, ZNF454, RN7SL1,
ANKRD49, MIR9-3HG, NEUROD2, ENSG00000278013, ENSG00000250329, LCMT1, ENSG00000229421, MUC20, FGFR3P6, STK26, DUS3L, ENSG00000276496, INSIG1, AC027271.1, PIGN, GLRX5P3, ENSG00000253520, MIR5705, AL117378.2, PSMF1, COLEC11, AC008738.1, UBQLN1, PDCL, CA7,
EXOC1, TMX4, ENSG00000220291, BTG2-DT, SEMA4G, IRF1, ENSG00000230570, ENSG00000267653, MIR200B, ENSG00000255396, ASAP3, ENSG00000279842, ENSG00000225513, RETREG1, FAM162A, FOXM1, ENSG00000260170, LTBR, GNA15-DT, ENSG00000226881, AL354707.1, HNRNPU, CDH23, ENSG00000237639, ENSG00000263370,
JAG2, IL5, DEFA4, TDRD7, CT55, GALNT18, CYP17A1-AS1, CA2, RBPMS-AS1, CSF1, ENSG00000254262, LINC03009, ATP6V1A, AP006621.4, COA6, AC243585.1, ENSG00000228933, ENSG00000237092, ENSG00000230530, PLXNA3, RPLP0, FRY, MAPK4, CD274, AC074194.1,
AC078905.1, EBF3, MORF4L2, MAEL, GARRE1, ZNF513, LOC124904411, ENSG00000253921, AC115619.1, SMIM26, ENSG00000283451, MYNN, ASCC1, ENSG00000272195, NLRC5, TMEM253, PID1, MAGOH-DT, SLC38A6, AC106052.1, ZNF503-AS2, ENSG00000267174, PSTPIP1, ENSG00000243300, SPRED2,
ENSG00000276738, RPL31P43, CASC17, HAUS5, CPB2, MANF, ENSG00000258541, MLNR, ECM2, ANKRD9, NPEPPSP1, ACYP1, AP001437.1, FKBP9, SPATA8-AS1, PLOD3, RNU6-264P, ENSG00000225259, hsa-mir-423, CEMIP2, SNORD114-29, LOC100420845, SDC4, USP21P2, BLNK,
IGF2R, HABP2, MMRN2, LYRM2, FBXO34-AS1, SFTPB, PNPLA8, ABHD17B, ITGAX, WEE2-AS1, ARHGAP19, R3HCC1L, LOC124906378, PNPLA2, GCNT1, SNORA20, ENSG00000255234, PRECSIT, ASTE1, RPS6P8, RNA5SP410, VPS13C, AC078777.1, RAPGEFL1, VMAC,
ALKBH5, TDRD15, MT-TE, PPCS, ENSG00000279154, CHKB-CPT1B, PDCD11, FMN2, MIR548AL, AC105935.2, ENSG00000237980, UBE2E3, MIR4492, DMTF1-AS1, PODN, HELQ, RNF168, CIZ1, FANCG, ENSG00000159216, CREBBP, RNY3P9, BMPER, AL157400.4, LOC112268270,
SHARPIN, FAM135B, ENSG00000233155, MYH9-DT, SDAD1P4, AC090607.5, TP53INP1, ENSG00000275386, LSM14A, ENSG00000228015, FAM162B, ENSG00000269118, SRGAP3, CFAP95, MFAP4, TOP1, BMPR1A, ENSG00000225639, ENSG00000270788, DENND1B, ENSG00000276067, RN7SL700P, ENSG00000238287, ETV1, MIR3914-1,
SIDT2, TP53RK, SMUG1-AS1, ENSG00000227078, NCAPD2, MMACHCP1, C2orf80, ENSG00000235534, LITATS1, RN7SKP127, ENSG00000214807, ENSG00000279076, LINC01074, C1orf198, ENSG00000249240, AL157414.2, DOCK7-DT, RBM27-POU4F3, PINLYP, ENSG00000235186, UQCRC1, KLHL8, LRRTM3, AC013565.3, TUBA1A,
NUP42, ENSG00000227416, ENSG00000205464, CERCAM, LACTB2, AC040904.1, ENSG00000260657, AKR7A3, ZNF776, DHX35, ENSG00000279086, REEP5, AC064834.1, ENSG00000264148, PTCH1, HNF4G, ENSG00000255204, ACTRT3, RNU6-805P, ARFRP1, AC007948.1, LINC02392, BNIP3P10, HPGD, AATF,
FABP3, CDIPTOSP, RNU1-38P, SF1, MARK2P4, PDK3, AHDC1, RPS29P27, ENGASE, SGMS2, PAX2, BCAN-AS2, DNAJA1, PPFIA3, LOC124906340, SURF1, AC009486.1, CACNA1I, RBBP5, GOLGA8H, ENSG00000237499, CLEC17A, MIR4458HG, BTG1, GARS1,
ENSG00000266907, ENSG00000224829, PLPPR4, GPR180, PTER, AL592430.2, CCDC3, SRSF4, MTG1, ENO1P1, AC087741.2, ENSG00000233672, NUP188, TPH2, ENSG00000277108, ENSG00000267634, EPHB6, LOC107984195, ENSG00000233565, P2RX4, BATF3, AC132872.3, SVBP, FAM13A, TRAJ6,
PIGU, HNRNPA0, EIF2B3, TLK2, RAG1, IGHV6-1, PBK, RHOH, AC115618.1, TPD52, PRICKLE3, ZNF850-DT, SLC22A2, TAOK1, LOC100506474, ATG10, ATP9B, CHML, AP006287.2, ZNF148, C2orf48, AL022311.1, ENSG00000237821, BRINP2, ENSG00000258989,
ZNF619, CHST10, ENSG00000259084, ENSG00000273154, ANKRD34B, ENSG00000251187, CYP2U1, AL023881.1, LINC01707, PDK2, IL1RAP, ENSG00000265794, NOSIP, PDCD2L, TRMT9B, MIR6775, ZNF8-ERVK3-1, ARFGAP2, BARD1, HS6ST2, LOC100130612, CH25H, SYNE1, MTND1P27, TMEM26-AS1,
LINC01968, RSL1D1, SOX8, ARAF, NEIL1, MIR450A1, ENSG00000244560, TBC1D22A, CYP17A1, HMG20A, EXOSC9, BAIAP2-DT, TWF2-DT, ENSG00000235868, RNU6-678P, PLPP1, WDPCP, RNU6-1243P, ENSG00000250762, ENSG00000242759, AC125494.1, SGSH, ENSG00000251345, PPCDC, NAA25,
SLC6A15, ENSG00000253861, LRRC52, SEC24D, ANKH, CROCC2, CTSL, ENSG00000235347, AC008870.1, SNORA74C-1, DPH3P2, LOC124904701, ENSG00000226856, BOLA1, SPATA7, AC009509.2, RNU6-993P, ENSG00000253329, LINC03036, CLUHP5, ABHD5, EDN2, MYO3B-AS1, METTL22, RBAK-RBAKDN,
ADRA1D, MRPL57P1, PREPL, MB, PTK2, LLPH, C4orf51, ATP5F1D, LMX1A, ENSG00000105793, DRG1P2, RNU7-195P, AC090774.2, RNY3P11, SSBP3, TRIB1, SMIM22, ZNF628, RABGAP1L-DT, PBX4, SCFD2, MIR6124, GNE, CDHR3, AL138885.2,
ENSG00000183022, AAK1, ENSG00000226970, DDX5P1, RNASEL, ZFAND3, FZD3, ENSG00000267952, IDUA, RN7SL698P, CETN3-AS1, GRIN2A, THOC7, COX7C, PTCD2, AL022313.4, ITGA2-AS1, CRY2, CTXND2, FKBP3, MSH3, RNU7-22P, MIR548AW, TYSND1, TMCC1,
CACNB3, SEPTIN9-DT, ECT2, MAP6, ENSG00000237758, ENSG00000225398, COL13A1, TRGV2, ENSG00000258016, MIR6868, MIR1224, AP000347.2, DDX3X, WBP4, ENSG00000141979, LRP10, ATF7IP2, AVPR1B-DT, PRORP, ENSG00000274430, IRAK4, SPATA2, ENSG00000236094, CEP68, BCRP2,
DEFB125, GAPT, PVT1, GRAMD1B, CALM3, OVOS2P, MAST3, GEMIN8, ZNF514, ENSG00000258657, FBXL8, AC074286.1, ASB6, ENSG00000222439, APOBEC3H, ZNF441, RERG, DDX3P2, AC011498.6, ATP6AP1, FER, UTRN, RPLP0P2, KMT2B, PLEK2,
AC022431.1, SNORD87, AL161756.1, ENSG00000282996, AC108681.1, ACBD3, FARSB, RNU6-1276P, PRAME, GCSAM, C2orf78, KCNH1, FKRP, SNORD61, PRELID3BP4, ENSG00000218617, RPL21P116, ZFP36L1, ENSG00000232765, ENSG00000253338, ERI1, ENSG00000254893, BUD13-DT, IL12RB2, PCDHGB8P,
ENSG00000256211, ENSG00000229107, RANGRF, FO393415.3, AC037487.2, RNA5SP442, ZBED6, GPR32, MTCO1P14, ZNF114, MADD-AS1, ST8SIA6, CMTM4, TMEM102, ZNF609, CYP1A1, RP2, AP003680.1, AC092535.4, PTPN2, AC092839.2, RPL7AP29, ENSG00000259265, ATP5MFP1, ENSG00000215440,
FUS, ACOT4, SLC35F6, FLRT1, RAP1A, RPS15AP37, ENSG00000254712, AC021231.1, NIPBL, XPOT, DDX11-AS1, MRPL14, ZNF610, ABRAXAS1, ENSG00000237676, ENSG00000233850, CASC23, RCOR2, TAOK2, TMEM38B, PPIL2, PYROXD2, PTGES3, SLC60A1, Z82243.1,
SMC5, DPY19L3, ENSG00000255075, ENSG00000225964, PDZK1IP1, ENSG00000230832, RN7SL255P, AC084116.1, TXK, TTC39C-AS1, TOMM20L, ENSG00000258159, RNU6-823P, BST2, SLC2A6, LINC02961, TLX1NB, ZNF354A, TRPC6P3, ARL6IP6, VPS54, AC090844.2, CDC42, RSPO1, ICAM1
